Factor: ZKSCAN8 (zinc finger with KRAB and SCAN domains 8) (part 3 of 3)
Species: Homo sapiens
Database: GTRD 20.06
Method: at least one ChIP-seq meta-cluster of the factor in the promoter, -1000 to +100 bp from the transcription start site

Bound genes, continued:
PKD2, AC009269.5, GLG1, BPHL, AL034428.1, TBL3, KDSR, ERBB2, AEN, ENSG00000259235, FRG1, USPL1, UBTF, NINJ1, CTNNBIP1, ENSG00000258539, PDIA5, TTC38, CD63, TMEM131, OTOP2, CCL20, MB, LINS1, AC009309.1,
LOC100652967, LRRC41, ZC3H15, PELP1-DT, UBA2, RPS29, TCAF1, RAF1, SNORD60, ADAT2, RBM15, SEC31A, RCC1L, CNPY4, SGK1, TMSB10, ENSG00000267446, PPFIBP1, PLEKHH1, ANXA2R, MARCHF2, AC013549.3, AP001107.5, DGKQ, CCDC144CP,
POLR3A, ALG8, PSMC4, CLASP1, LINC01285, SDHAP3, MRPS31P5, ZNF557, PLK3, TRIB1, AC010463.2, SAP30, PROX1-AS1, LINC01876, PPM1A, CXXC5, ABTB3, TTC41P, RN7SKP192, PSME2, ACAD8, PCGF5, ALDH1A2, USP37, ABHD10,
ENSG00000283263, FAM110A, FAM131A, TTC23L, ACTR6, H4C12, MOV10, ABT1, AC010654.1, PRKACA, C2CD4A, DDX19A, HSP90AA1, ABHD3, UQCR10, CUL3, SLC14A1, LOC100422188, HIRA, ENSG00000214900, ENSG00000280151, PSME4, POLQ, AADAT, PRIMPOL,
CORO1B, CDK5RAP3, PRKAA2, ENSG00000274430, HNF1A, CCDC28A, TMEM263, ENSG00000259354, NMBR, PLAUR, GNAS, QDPR, UBE3C, AL008718.2, TPI1, UAP1, INTS14, MAFA, SLC25A3, ARHGAP11A, LINC01849, ZSWIM3, DYNLRB2, WWP2, CDK11B,
P2RX6, ENSG00000282836, ENSG00000255663, BBS1, ST3GAL6, GCC2-AS1, SNORD54, AC090912.1, AL161729.1, SMIM13, PNKD, ARID3B, CLPTM1, HSD11B1L, SLC38A6, NEDD8, WEE1, ADAM28, FRS3, HERC2P2, HES6, RNF115, ZNF426-DT, ZBED11, NDUFAF5,
DIXDC1, TAF1C, SIX5, DSC2, RGMB-AS1, PDGFRB, MIR153-1, ERN1, ATP6V1B2, PSMD7, POLM, RDUR, ENSG00000273259, SZRD1, DMTF1-AS1, GFI1, ENSG00000274259, GOT1-DT, NKIRAS2, CALM1, SLC39A13, HSPH1, KCNQ1OT1, TGFB1, RTRAF,
PNPT1, CP, AC068418.1, TMCO6, MOB3A, AL132857.1, LOC124900476, SALL1, MAGEF1, LINC00261, ENSG00000265257, RPL23AP82, ARHGAP40, CDAN1, MYCBP2, LURAP1, FTSJ3, TMEM106C, AKIRIN2, KIF2A, STARD3, FILIP1L, DDX39A, MSH5-SAPCD1, AKAP17A,
SPNS1, CCND3, HAUS5, UBE2O, MIR3185, MRPL34, UQCC3, BPTF, ZNF169, IFT56, LINC01293, XRCC6, CASP8, GPX4, PSMA4, NBEAL2, ENSG00000163156, STAT3, CNIH3, EXOG, RRM2B, TRAV5, ZNRF3, AL358472.4, PLEKHM3,
INTS1, RAC2, EIF3B, ZNF148, ARID1A, ST3GAL5, ENSG00000246334, ENSG00000237854, ELP6, PSMG3, TRIM16, VASN, ENSG00000250508, TOB2, CETN3, VWCE, AP001107.3, COMMD10, ANGPTL8, PPM1D, MIR3124, ENSG00000281501, LPCAT3, ITGAV, TOM1L1,
MAPK7, LOC105371062, MAFK, ENSG00000232909, SLC39A9, NIBAN3, LINC02458, TENT5A, ENSG00000279879, DHRS4-AS1, ATF5, KCNG1, MRM1, ENSG00000274269, CCDC43, ARMC7, ENSG00000267751, NOXO1, PCCB, NR1H4, BMS1P1, RNU6-728P, SESN2, ENSG00000261514, NPW,
ENSG00000230658, ZNF37A, LOC105370941, PWP1, AC012366.1, MMUT, CLK4, ENSG00000230310, MON1B, RARS2, ENSG00000231856, PAFAH1B2, RNU2-63P, C17orf113, RSU1, ENSG00000273154, TMBIM1, NARS2, ENSG00000253582, PALM, CCDC150, MDM2, CIDEC, ENSG00000225727, VCL,
ZNF367, ENSG00000253172, TMEM69, LINC02747, LOC124904634, NET1, OARD1, WDR75, ENSG00000271335, ARL6IP1, TESK1, HSD17B1-AS1, ZNF382, COPB2-DT, MAPK14, AC107884.2, ACADM, PFKFB3-AS1, ZHX1, EME2, HNF4G, HEXA, CEP164, RP9, RPL9,
ENSG00000271040, TRGV7, NAF1, TUT1, ENSG00000262099, AK3, RANBP1, USP39, LARP4, CDC123, SAC3D1, KIF22, MOCOS, HCG15, ENSG00000133961, FOXO3, NDRG2, SYNCRIP, RIMOC1, AC005391.1, TF, MTMR12, CDK2AP1, ZFYVE27, CEBPA,
FBXO46, ENSG00000261067, NPHP3-AS1, RNU5B-1, GRAMD2B, ATOH8, MAP3K14, ITSN2, FXN, GPNMB, PRMT2IP, AC010319.3, PKP3, PXMP2, HEMK1, PIGL, ENSG00000267340, SUPT7L, RBSN, FDPS, MED21, NFE2L2, SQSTM1, MED31, SETBP1,
CLK1, PANX1, AC008440.3, FLNA, ENSG00000273137, BACE1, FRG1BP, ARL8B, GALT, AKT1S1, MLKL, ENSG00000280571, FSD1L, ENSG00000232504, ATF1, ENSG00000279257, COPZ1, TMA16, APP, ELL2, EPCIP-AS1, GALNT4, TNKS2-DT, ENSG00000227634, ABI1,
SLC12A7, DELE1, DHRS4L2, EML2, TMEM120B, IGF1R, LINC02029, DBF4B, NFX1, LINC01411, TRMT61A, EYS, MISP3, TSTD3, DNMT3A, PA2G4, SCOC, HEBP2, FAABTP, ENSG00000225640, NDUFS3, LIPT1, SND1, RGS10, PIP5K1B,
SNHG8, USP47, TBC1D15, GTF2IRD1P1, LINC01144, SSR4, TXNIP, SRRT, RAB37, LRG1, ZNF740, HIF1A, AC012615.1, UBE2V2, NPPB, SLC75A1, A1BG, GMPR2, TAMM41, NRBP1, SLC25A32, AL357314.1, SEZ6L2, RPP30, SNX3,
LEMD3, AL008635.1, PICALM, FRG1CP, DYNC1LI1, MORF4L1, ZDHHC12, AC024575.1, PCID2, ICA1L, KNSTRN, MAGOH, HSD17B11, ZNF672, HS3ST3B1, DEAF1, MAGOH-DT, ALAD, ENSG00000279691, WDR25, OGT, TMPPE, ENSG00000263293, CAMKK2, AHNAK,
NOL7, AP001412.1, NUP188, SPATA12, ENSG00000257155, COA7, LOC124904242, FARSB, INAVA, DHCR24, AP001363.2, STIM1, SH3D19, TNFRSF10C, ENSG00000228175, SLC13A5, SOCS2, ENSG00000273674, ACTA2, ESPN, TRMT11, SERGEF, AP001625.2, HSPA13, ANKZF1,
DENND3-AS1, CSTPP1, PHKG2, ENSG00000231703, SNX4, C10orf143, KANK3, RCL1, DGAT2, CCT8, RPS2, MUC21, GCC1, ASPSCR1, ERMP1, ZNF331, CST5, SHLD3, CCDC117, SLC25A51, EFL1, FLVCR2, AC099343.2, EHD1, TRAPPC8,
TCIM, MTHFD2, TMEM259, TAS1R1, LGI4, DBNDD2, LRRC8A, P2RY2, TNFRSF10D, ENSG00000228695, CCNH, DNAJC24, HAGH, C6orf62, SYNJ1, ENSG00000214347, MIR320A, COPB2, ABCC11, LAMTOR4, TSPAN14, ATXN7L3B, SMTN, PPP1R2, GRK3,
ZFPL1, PEX3, CCDC34, COG6, AL136141.1, C1QL4, ZNF106, HINT3, CNOT7, NTAN1, TNFSF12-TNFSF13, B4GALNT1, SMAD3-AS1, AC097641.2, CDCA2, FAM234B, NEU1, CBX4, KIFC1, ACOT8, CDK18, PTPA, MRRF, PRRT2, GNA13,
ENSG00000259467, UGP2, ATP5IF1, CENPQ, SHLD2, ASPH, LINC01322, S100A14, ENSG00000260742, RPL34, TMEM203, EIF1AY, WWC2, ZNF625, ETFA, USH1G, LOC127814295, AC074327.1, PTPRN, LOC105379327, HMGN4, CEP131, CAMK2D, BARHL1, TANC1,
FAM117B, KLHDC1, AC127024.2, OPN3, ACACA, RHPN2, LRR1, ADRA2A, SNX8, CABLES1, SGO2, NT5C, USP40, MZT2B, SLC67A2, ASTN2, ENSG00000267059, RNF121, PDXDC2P, SETDB1, CAPN15, ACAA1, AC092140.1, ENSG00000261886, FYN,
AP1G2, KCTD21-AS1, PHF10, USP7, PSMC6, HNRNPA1, KLHL21, MAP2, TRIP10, FAH, ENSG00000214369, ZNF594-DT, GTPBP3, ATOSB, DGUOK, ERCC4, GLTC1, TLL2, ENSG00000263020, CHCT1, ZNF417, PSMA1, PKD1L2, HLF, EPCAM,
USP34, ENSG00000272384, TSSK6, ZNF646, PES1, METAP1D, ENSG00000144785, SLTM, MDH1, RPS10-NUDT3, MIR3180-4, KLHL7, TMEM101, CHTOP, NAT8, ENSG00000226239, ENSG00000258655, FANCG, VPS33B-DT, GMEB1, MESD, RBMS1, CKLF, CARD19, BTAF1,
TIGD2, RBP4, LOC124903567, SNAP47, FLNB, ESYT2, IREB2, COX6CP5, LETM1, ENSG00000261202, ENSG00000264070, ENSG00000255513, KANK2, EVA1A, OSTC, BMS1, GNRHR2, RNVU1-2, WDR11-DT, BRI3BP, ERLEC1, MICA, SRGAP3, CXCL12, ENSG00000280987,
NICN1, STMN3, FBXL9P, ALKBH4, SSNA1, TYW2, FAM227B, SAP18, PPCDC, CYB5A, ZC3HAV1, PWWP2B, NXN, PSMC2, AC013726.1, LSM14B, ZC3H10, AC005540.1, ARID4A, STX17, NME7, MIDEAS, NTMT1, RPL13, MAPK13,
LNP1, AP000769.2, PFDN5, NPRL3, RNU6-2, FIZ1, CROCCP2, TBCB, OAZ3, POLR2E, NFS1, FBXL12, FBXO22, ENSG00000233937, POLR3E, JAK3, CENPBD1P, RASAL2-AS1, UBP1, CCDC9B, CCDC83, ZNF143-AS1, MRPL18, CORO7-PAM16, ENSG00000187534,
ANAPC11, TP53TG5, ZNF8, RAB17, ENSG00000280233, ATXN7, RPL23AP21, ERG28, NR2F2-AS1, PIAS4, SMPDL3A, SFXN3, PHGDH, HNRNPUL1, TNRC6A, ENPP3, MATR3, ENSG00000267084, DHX32, NDC80, YIPF2, ENSG00000279881, ABI2, AC004069.1, ZNF529,
RNF31, GSTCD, EFNA1, RNF216P1, MIOS, HNRNPAB, RHOB, CA5A, COPS6, GORASP2, DDX11L17, IGSF1, SLC16A5, RPRD1B, ENSG00000233780, SLC35B3, MYBL1, CBFA2T2, ADPRHL1, RPN2, WDR89, MLLT1, AC010319.5, COPS8-DT, HAUS8,
C6orf52, BOLA1, HPS6, RBMXL1, LMO7, AKAP19, AC016738.1, TMEM222, CARMIL2, LCN8, ENSG00000261304, SLC27A4, TEDC1, FBXO21, BRAT1, SPRY1, NEK7, RNA5SP477, NAA80, CSNK1A1, ID2-AS1, RNU5E-6P, FBXL4, FKBP15, ALG10B,
FTX, ANKRD18B, PALB2, BCKDK, SORT1, GYPE, DNAJA3, ZNF207, E2F6, EPDR1, MINCR, CRYZL2P, TGILR, PIK3IP1, LMAN1, OTUD6B-AS1, ING1, SNTG1, TMEM14A, GGA2, AK4, MTERF4, ZNF697, SNRPA1, PSCA,
CHD9, PEG10, ZNF891, ZNF823, MARCHF6, RNVU1-19, AKAP8, AC008592.2, HDHD3, ISG20L2, LSM4, UBXN4, TAF2, YTHDC1, C7orf25, DPP9, TM7SF2, ADH6, RECQL5, IRAG1-AS1, RNU4-1, TRAPPC3, SLC7A6OS, TBC1D14, ALB,
SNX25, ISG20, CATSPERG, XRN1, PGP, PGBD2, CPLX2, OTUD6B, MIR3178, LATS2, PTGES3, ZNF827, ARRB1, UBE2Z, IRF2BPL, AL136115.1, C1RL, CHFR, CYTH1, SLC44A1, SLC35F2, SDK1, CCDC88B, AC002470.1, AC145285.2,
C11orf71, TSSC4, CTDNEP1, ALG5, DUS2, KAT6A, SLC17A6, MED22, PSMA6, SDC1, JUNB, EFCAB13, ECI1, TMCO1, TMEM44, AAAS, AC018761.1, CYP2J2, POLA2, POR, NUS1, ENSG00000239523, SLC66A1, VSNL1, HACD2,
CDC37L1, EPOR, TSFM, EFTUD2, PPP1R12A, OLA1, METTL4, APOA5, SNORD104, GPATCH2, EED, CREB3L1, RESP18, CADM1, KIF18A, FHAD1, SCD, FIS1, METTL9, INTS6-AS1, UBASH3B, AC064836.3, GCNT3, TCERG1, TBL1X,
DRD3, ENSG00000140650, PDHB, CYCS, TAX1BP1, REX1BD, MRPS12, MED15, RBM45, YES1, OBSL1, MTCH1, COX6B2, ARHGEF37, TMEM35B, TRIM32, WDR82, POLR1E, AKAP2, R3HCC1L, KANSL1L, TAOK1, PSMB6, AC108134.2, TDRKH,
SH3BP5L, ENSG00000167807, EPHB3, C8orf76, HOOK1, ENSG00000258082, ENSG00000273596, GPHRA, AC005828.4, AL645608.8, EFNA4, SRRM1, ZHX2, RNF138, SPAG8, ANKRD16, ITIH2, CCNB1, CNIH2, RNF141, AP001178.1, CEP126, ENSG00000227540, COMMD1, TPH2,
PHYKPL, DDX55, PIK3CA-DT, KCNB1, AC125603.1, UBIAD1, WDHD1, MYO1C, ECH1, BNIP2, ENSG00000255145, ADCY9, CTSV, PPARGC1A, TRIAP1, AL157400.5, AP2B1, ENSG00000246250, CSTF1, RNF13, NGRN, INTS6, ACSM1, AL137856.1, DHX33,
CLDN6, AMBP, LGR5, ZNF787, LINC01101, AC092941.2, SLC25A12, POLR2B, HSPA4L, ENSG00000229766, ENSG00000247735, UBXN2B, EXT1, COL9A3, ITGB2, ADGRB3, FAM86EP, ENSG00000279322, ENSG00000228393, STAG2, BIRC6, DAGLB, TTC21B, GPN1, PTGR1,
TESK2, UBFD1, MACROD1, ARHGEF16, AIG1, MHENCR, RNF166, STK17A, CDC73, AC254629.1, AC092295.1, FNBP1, FOXO1, RBL1, AL589990.1, LRIG1, ENSG00000227492, ATP13A1, CDIP1, CENPW, STAT6, VPS53, LINC03143, ACSL6, TTC28,
COX20, TAF9B, DNTTIP1, ENSG00000279742, GSTO2, SLC18B1, B4GAT1, ENSG00000247199, TOP6BL, CFAP410, PPP1R3C, ASPHD1, TACC1, SNRPD3, MCOLN1, C19orf53, YPEL3-DT, ENSG00000230555, PPHLN1, NFKBIL1, FAAP20, DIP2A, ARL17A, RHOBTB2-AS1, CNOT1,
COG1, MGAT5B, CEP63, SLC6A12, NDUFA7, H1-9P, FDX2, ENSG00000267149, LINC01844, SPRED2, TMEM138, PGAP2, ROBO3, AURKB, ZDHHC18, ENSG00000272869, CFAP97, HNF4A-AS1, SNHG25, RND2, SMG1P3, DMAP1, SLC9A1, RAB31, AL442067.1,
VPS51, AMD1, ENSG00000255508, RALGDS, OSBPL7, AC018761.2, ENSG00000228839, USP46, ZFP64, PHRF1, ENSG00000225513, SPTAN1, CACNB3, SLC4A2, SPRY4, CCNG1, TTI2, NAT9, KYAT3, KANK1, ENSG00000271853, FBXO31, SLC17A9, ZNF343, NSL1,
DEPDC5, ZNF446, ANO6, GDPD3, ADSS1, USF2, ABHD13, MAGI2-AS3, C5orf63, PHKB, ZNF256, MANEA-DT, NDUFB3, EIF3J-DT, SUPT20H, SLC22A31, PPP2CB, KAT14, AC135178.4, ENSG00000197912, UQCC6, HYCC2, RIPOR1, MPRIP, AC004895.1,
COIL, UBE2G1, MIR4734, CYB5R5, ALDH1L1-AS2, PINK1, PET117, IL4I1, LOC100128362, ENSG00000269961, LNCATV, KIAA1191, ARNT, ENSG00000269921, NAPB, DIABLO, MIR549A, CHRNA4, RABGEF1, PLSCR5, ZMIZ1-AS1, DOCK6, DDX27, AGPAT1, SMPD3,
DCTN6-DT, DHRS12, GON4L, OGFOD2, AC104695.4, PEX19, CPD, SPIRE2, IGHMBP2, PDSS1, DEF6, CCNI, MEMO1, APOH, TP53I3, ANKRD46, LOC105369167, HOMER3, MBD4, CLTC, ENSG00000270419, HRCT1, B3GALT9, TMEM179, DNAAF19,
NFXL1, IRF2, ENSG00000220412, EPB41L5, GLOD4, USP2, ENSG00000238150, UQCRH, SLC67A1, ADAMTS17, PARGP1, ATG16L1, SNRNP70, THAP2, ZBTB20, PWWP3A, AL360012.1, KDM3A, AL050320.1, ZNF554, SNHG5, LOC124904642, GTF2E1, SP2, DCAF5,
COPS7B, AL359397.1, ANAPC10, KAT8, PIWIL2, RAD54L, COA3, NUPR1, IFT88, RMND1, MIR4453HG, ENSG00000280440, HCG27, AKAP13, KIF23-AS1, FBXW2, MAP3K13, RNF216, ENSG00000233797, AL139230.1, RNF185, FAM86B3P, DENND2B, MLEC, ZRANB2-DT,
FOXQ1, BAZ1A-AS1, NDUFS8, RAET1K, DNAAF1, RNY4P10, CCDC127, NDUFA13, CACNA2D4, FGD4, AC127002.2, ENSG00000152926, BMAL1, RNU6ATAC, KALRN, SNAP25-AS1, RIC8A, CCDC170, PLA2G12A, TSPAN33, PIP4K2C, VPS26B, ENSG00000259347, TMEM63B, RPL18,
CCNL1, GNB1, LOC124904154, MCM9, GFER, PATZ1, CENPS-CORT, AC118754.2, THOC5, CEP290, ENSG00000274322, STK4, C17orf100, HAAO, AC069213.1, ENSG00000203761, GOLGA7B, OTULIN, THAP12, DNM1, RORA-AS1, ENSG00000235042, RASSF4, BHLHE40, ESF1,
ENSG00000261348, PRSS57, ENSG00000268870, TMEM182, CPSF3, PRDX3, NFRKB, APBA3, GTF3C3, AVIL, TLE2, IGDCC3, USP46-DT, AFP, MFF-DT, CNNM4, CLPX, NEAT1, ENSG00000258527, ARL6IP5, DNM1L, MARF1, ZC3H11A, TIMM23, BBS7,
TMEM132A, CRYZ, FAAH2, CEBPD, LOC124902108, AC068675.1, TXNDC9, TBC1D8, SPAG1, WDR36, ANKMY2, RN7SKP114, PTCD1, SCP2, CD63-AS1, PARP16, IFT20, CCNB1IP1, ZNF77, SMAD7, TVP23C, HHEX, SEPTIN1, ENSG00000271430, ENSG00000255533,
PKIG, LOC101927993, IER5, MYDGF, LBX2-AS1, LINC02324, FASTK, H3C9P, DNAJC25, TICAM1, DGKA, ENSG00000232022, RANGAP1, COMMD4, SHMT2, AC012615.4, CMTM3, AC068724.1, WDFY1, MAN1A1, PMPCB, INTS5, DORIP1, CISH, ALDOA,
AL590714.1, TOM1, MRPL35, TMEM129, ENSG00000278773, XTBD1, NOL6, ZNF528, ALOXE3, ADD3-AS1, SRP68, MKRN1, IDUA, COASY, HSPA2-AS1, CTSB, PKM, ATXN2L, SLC30A6, ZSCAN16-AS1, H2AC13, CASP7, MNAT1, BRI3, TYW1,
SCRIB, PEBP1, RPP14, RPL10A, CASP10, ALOX12P2, HARS2, NXF1, SAT1, PXN-AS1, COX7A2, LINC01635, AC008686.1, ITGB5, UHRF2, SCAMP1, CREB3L3, CEP250, ESCO1, TMEM126A, AC145207.7, ENSG00000231265, LRRC37A3, AC004771.3, ENSG00000252192,
SGTA, GABPA, COA6, DHFR, SLC39A6, FZD1, GCLC, ENSG00000238045, SERTAD3, COQ9, FKBP9, DBNL, SIX4, CNNM3, ENSG00000269026, MYL6, SNORD15A, UCKL1, AL139384.2, TSPAN9, PIP4K2B, MIR3189, NBAS, ZNF658, C11orf65,
SH2D3C, TMEM198, ITGB1-DT, ACSL6-AS1, RBL2, LRATD2, FRA10AC1, LOC124900637, BCL9L, DNAJC1, ZNF460, GTF3C1, PIP5KL1, NSUN5, TMEM248, TTLL4, ACTB, NCOA5, PEDS1-UBE2V1, SETD1B, KIAA1958, AL627171.1, LOC100996660, ZSCAN16, PFKFB4,
SOX2-OT, WAPL-DT, UBE2Q2P6, LINC02166, LDAH, ESRRA, ACSL4, DGCR8, DUT, ANKRD36B, FTCDNL1, ORC1, ERCC6L2, TNFAIP1, THTPA, ENSG00000283352, TFDP1, DEK, ENTPD6, ENSG00000205794, AUTS2, IGDCC4, CSTF3, AC114730.1, PPP1R9B,
SNORD55, DNMT3B, PDCD6IP, PSMB7, BPNT2, ENSG00000253257, EIF4E3, NUDT7, MTIF2, ENSG00000241146, CRYM, NBPF11, WNT2B, SELENOOLP, MEX3C, RCAN3, ENSG00000218363, ISOC1, TBCCD1, ACP2, ENSG00000227036, IQGAP2, IFT122, IFT38, SLC5A6,
ENSG00000273106, ENSG00000206090, SNRPD1, ASAH1, AL023806.1, ENSG00000231188, UTRN, CAMTA1, LIMS1-AS1, C12orf57, ENSG00000281311, MMS19, SMG7-AS1, MINK1, ADSL, PCF11, GPR199P, NCKAP5L, MRM2, KIAA0513, YAP1, EZR, POLN, NBPF25P, MRFAP1L2,
ABHD12, PFDN4, YOD1, EP300, BLOC1S5, MAB21L3, ENSG00000275198, TBC1D16, CYB561A3, CEBPZ, PSMD6, SH3BP4, PAK1IP1, DPH1, ENSG00000268186, MARCHF5, AP000842.1, TMEM134, ENSG00000247844, PLOD2, CMTR2, AC133550.3, RFC4, SRPK1, RICTOR,
RN7SL181P, PPM1H, ENSG00000172014, ENSG00000172746, ZNF552, TOR1AIP2, ENSG00000228616, ENSG00000280893, ICE2, ADAR, BCOR, HPCAL1, ENSG00000263884, HIF1AN, TTC27, ARV1, BAP1, PKMYT1, ACLY, DIS3L2, PDLIM5, RAP1B, TTC23L-AS1, SMYD2, ENSG00000239445,
AC091271.1, MXD1, UBE2F-SCLY, ZHX1-C8orf76, ENSG00000215154, OVCA2, ENSG00000270954, TXNRD1, ATL1, LTBR, LINC01399, ENSG00000184220, SMG5, LRWD1, SELENOP, DCTN6, STAT5B, ENSG00000260285, CRTAP, RPL23AP7, SAMD11, ZNF408, CASZ1, YJU2B, NSMF,
SUN2, SH3BP1, ITGAL, SLC26A1, ECHDC1, ABCA4, APOL1, NECAB2, RHOQ, ATP2A2, NRP1, PEPD, SWT1, SERPINF1, FAM228B, TOR1AIP1, BCDIN3D, TANGO2, LPIN3, LOC105373440, HUS1, TMED10, ENSG00000228432, APP-DT, ENSG00000237166,
NIFK-AS1, PCNT, TCFL5, FLII, CNTNAP2, ENSG00000273654, WDR7, TRAPPC4, ENSG00000282827, PPM1N, MED13, AC093627.3, CASP3, MIR1289-1, JUND, PFKM, UQCRFS1-DT, PPFIA3, LOC101929698, ENSG00000276678, PPAT, HIBCH, GEN1, HMGXB4, AC244453.2,
P3H3, MACF1, ACTL6B, F2RL1, ENSG00000258325, TANK, NAA38, STK35, RAPGEF5, MIB1, C21orf58, NUCB2, ELP1, HLCS, FOSB, ALDH2, RPS7, RPL10, ZBTB4, UBALD1, LSM1, HHATL, LITATS1, HDAC5, AKR1E2,
RETREG2, TELO2, POU2F2, NUP58, MIR5588, CES1, ADGRA3, PDIA6, ARPC1A, MIR193BHG, CHMP7, ABR, ENSG00000261459, EFNB1, FIBP, STON2, ZMIZ1, TMCC1, MSTO1, SPOUT1, CARD8-AS1, EPHA1, FBXO24, NDUFS4, ROMO1,
HEATR1, IFT74, RASAL2, GNA12, FDXR, ENSG00000223398, SNRPG, ZNRF1, HEXIM1, ENSG00000257808, SCG3, TGM2, GPN3, NUP62, SYNGR1, GEMIN6, ENSG00000247324, APIP, ETNK1, SLC39A11, ARID5A, WDR74, NUDT18, RBM27-POU4F3, TYMP,
DHX35, RPPH1, MIR3153, CEP95, ENSG00000231170, HARS1, AGMAT, HSPE1, RRBP1, UBAC2-AS1, ELP2, C11orf24, PMS2, PPFIBP2, ZFP91, PARP10, ENSG00000260274, SHARPIN, ERCC6L2-AS1, ZNF230-DT, NNT, PPOX, AC243585.2, FYCO1, PPARD,
MRPL43, GNAQ, NUFIP2, ARHGEF17, ENSG00000228903, ST3GAL1, AL353708.3, CAPN10, ENSG00000280671, ENSG00000262583, ELOA, SMC5, C1orf174, HMG20A, KRI1, ENSG00000279283, TCF7L2, EXOC3L4, C19orf38, SELENOW, H2AC17, LINC01134, SSBP1, MRPL21, U2SURP,
GINM1, ZNF143, LINC01732, ZNF407, PROSER3, MRPS18A, NR2C2, PRLR, LINC02593, ZNF527, SET, MPG, AC073314.1, FPGS, TGFBR2, MAFB, MARCHF4, PPM1E, LOC124900399, COQ8B, EHHADH, ENSG00000273701, RNU6-287P, RFC2, JMJD4,
PHF7, ZNF398, DGAT1, RN7SL521P, ENSG00000262633, PDE5A, AL023881.1, GMFB, DMTN, EFNA4-EFNA3, VPS18, AC005921.2, ENSG00000283196, IDH1, CTH, NT5C3A, TRIM74, GLIS2, GLYCTK, COMT, TMEM97, LRP3, TRIM41, EXOSC9, ENSG00000187172,
GRM1, ENSG00000278013, ENSG00000198948, TATDN2, FAM133B, CSTF3-DT, MIR375, ATP2C1, TWF2, SEC11C, LINC00339, NDST2, LACTB2-AS1, AL132712.1, AL596094.1, ENSG00000250678, BSG, PSMB4, MEST, ENSG00000245552, API5, TM9SF2, PGAM5, CAMKMT, ZCCHC8,
SNORD59A, OSBP2, RAMP1, LOC100505985, NDUFB1, IZUMO4, CSNK2B, GALK2, RPL27A, GRPEL1, KDM4B, ENSG00000268364, GATC, MYLIP, MIR132, ALKBH5, ACO2, MPC2, SSBP4, PLPP6, H4C8, ENSG00000279491, CRYGC, NPTN, MROCKI,
MRPS10, PROCA1, CUEDC2, TSPAN1, BMP2K-DT, UBE2D1, NCLN, LRPPRC, TRIM25, REXO1, PBK, MIR762HG, RESF1, RNU6-745P, SNAPC1, SLC9B1, ABCE1, AL807757.2, ARHGAP17, NCBP3, ZNF441, USE1, FOSL2, PAM16, ENSG00000174840,
MBD1, ENSG00000255267, CBX8, SMIM20, FRS2, STAT4-AS1, HMGB1, PSMA3-AS1, CCDC126, ZGPAT, MRPL42, VWDE, IRF9, CEP85, MRPL11, STT3B, DCDC2, RARA, EXTL3, SVOP, FAM21EP, VPS13B, RHOT2, ENSG00000227706, ENSG00000259699,
C6orf89, RPLP0, RNF130, HSPA2, MIR212, USP53, ABCB9, SCRT1, NPHP3-ACAD11, NHSL1, KIAA1586, AXL, LINC02983, ENSG00000259641, HPS1, IRS1, ENSG00000273998, ST7-AS1, RBM14, GFAP, POLR1C, FTH1, BTBD7, HIPK3, CADPS2,
ENSG00000271220, LPIN2, METTL3, ATP6V1G2, THBS1, AKR1C1, ATP23, LIN7C, HLA-L, G2E3, UTS2B, TPRKB, ENSG00000267477, ERLIN2, CRLS1, ENSG00000228327, HMBS, NAGA, ELOVL7, RPL35AP17, MAP3K9, CCDC194, PEAK1, LOC729732, DHX30,
ABHD14B, ARIH1, DNAJC12, GLO1, ENSG00000213486, RLIG1, ILK, AMDHD2, ENSG00000240429, ATP5MJ, CDCP2, RMDN2, UBC, ROBO4, DCTN5, AP3S2, EPM2A, KANK1-AS1, PSME2P3, PLXND1, VEZT, TRAF3IP2-AS1, TSEN15, NANP, DDX51,
MOGS, LOC107984851, IGFL4, ZBTB41, WDR4, ARID3A, TRAPPC5, FRG1HP, IFT70B, BBOF1, ZNF221, ZNF780B, USP44, NDUFA12, DAB1, GAB1, PSMD12, ARSF, LINC03064, FAM47E-STBD1, FICD, TXNL4B, AP001062.2, PSMD2, KATNIP,
AC006449.6, MYO9B, LRRC8E, DHX8, HS6ST1, RHOF, DPH7, ZNF593, ENSG00000259349, NDUFAB1, MAPK8IP3, EPRS1, LAIR1, BET1L, TMEM242, ENSG00000276386, SERINC4, TXNL1, ATP5PD, COPS5, TDP1, MYO18A, SLC25A20, SEC14L1, HK2,
AL513165.1, LGALS8-AS1, CDIN1, ATR, ZNF596, IL1R1, DCLRE1B, NAPA, SAR1B, DHX38, RNA5SP60, SBNO1, PRKDC, PAH, JRK, SEC22B, ZNF566-AS1, FAM220A, ENSG00000235237, TMEM14B-DT, GUSB, ENSG00000213160, PROCR, CARMIL1, PAFAH2,
PIH1D1, PRRT1B, ZFHX2, APOBEC3F, ITPRIP, MTUS1, TMEM147-AS1, APOE, TATDN3, ZNF134, SIL1, TARS2, AL590385.1, ENSG00000267174, ZFAND5, NFKBIA, ZNRF3-AS1, RNVU1-14, XYLB, RN7SL832P, RALBP1, H3-3B, SLC22A4, NHERF1, HK2-DT,
SYN3, ENSG00000263809, ZNF565, HM13-IT1, ENSG00000273004, ADGRL1, NR1D1, KCTD11, LONRF1, YTHDF1, ALG10, PPP1R3E, DCAF13, AC068888.2, ENSG00000237436, ASB1, ENSG00000279840, SCN4B, PFKL, AC064801.1, DESI2, RPS3A, THADA, CDH24, ENSG00000279901,
RPS24, PODXL2, SLC9A5, ZNF146, KIF23, IVNS1ABP, DDA1, AC090527.3, SOWAHC, ENSG00000237945, SLC39A1, LUC7L, RPL27, ZSCAN12, CAPNS1, OR7E14P, SVIL, OMA1, SLC51B, PFKFB3, ZNF48, ENSG00000272888, THOC1, ARL5A, AKAP11,
SORD, HLA-DMA, ZNF487, FKTN-AS1, CYREN, TFPI, LINC02739, FGL1, COQ10A, VAMP8, RARS1, STOX1, GSTA4, ADRA1D, RALGAPB, GARRE1, STX3, PRO1804, MAEA, EPHA2, SFXN5, NEK8, SH2D6, HAX1, MRPS23,
ENSG00000272438, LOXL4, C11orf68, NCAPD3, CPNE8, SNAPC4, MIDN, SNRPB2, S100PBP, MED24, ELP5, LRMDA, ZNF507, ENSG00000265008, DNAJB13, USP21, UBA6, BTBD1, ENSG00000249898, LFNG, SCARB2, AC073283.2, ENSG00000273432, ZNF202, CLPTM1L,
HSPA4, ILF2, RPL29, NUDT16-DT, DNAJB4, EZH1, ALKBH2, KRTCAP2, IFT22, PGGT1B, ZNF629, GASK1B-AS1, ENSG00000242797, PCNP, FARSA, NARS1, ENSG00000267036, SMAD6, NOMO3, ASF1A, DCLK2, SOCS7, YARS1, PANK2, BCLAF1,
STAG1-DT, CYRIB, TTC17, CPT1A, MMP15, CYP2R1, PDE2A, NACA, ZNF34, RUNX1T1, DONSON, EEF1A1P45, AC008438.2, PPP3CA-DT, MARS1, ENSG00000144455, ENSG00000236307, FBH1, NHSL3, MIR759, LARP7, MICAL3, CD320, SMARCD1, CSPP1,
EIF2AK4, SLC25A42, ENSG00000276718, SLC16A3, ZNF8-DT, ZNF22, GAS5, AC009961.1, ENSG00000253633, POU2AF3, PSMG4, RNVU1-2A, MTOR, ASNSD1, VAMP1, ZBBX, FOXA1, SKIC8, DLGAP4-AS1, RABGGTA, VPS36, ELL, RBM4, SCTR-AS1, SCARB1,
ENSG00000259899, ZBTB25, CCZ1B, EEIG1, ENSG00000267827, ENSG00000258633, ZFP69B, ENSG00000120709, AL590787.1, BMPR1A, SIDT2, SMURF1, VAC14, AC137590.2, ENSG00000188002, ENSG00000235084, NRTN, MRPL15, POLI, AC242426.2, ZNF692, ATP1B3, KIF2C, ZNF7, NOL10,
ENSG00000257878, SPCS1, KLHL27, CLUH, DPY19L4, METTL15, EHMT2, ARHGAP1, MNMIP1, ENSG00000224786, AC133919.2, UBE2Q2, FOXJ3, RTBDN, MFF, ZNF3, TMEM59, EIF2B5, SYF2, CTNNB1, MARCHF6-DT, C2CD2, ALDH3B1, ENSG00000272410, BBS12,
MSMP, PLCG1-AS1, PROX1, DYNC2H1, TRPT1, RBM25, LOC124900322
